Gene set: MKN7
Species: Homo sapiens
Database: Harmonizome dataset CCLE Cell Line Gene CNV Profiles
Description: A immortal human stomach-derived cell line cell that has the characteristics: c-erbB-2 expressing gastric adenocarcinoma. Differentiated type. (Cell Line Ontology, CLO_0050805)
Set type: cell line
Association: gene-cell line associations by copy number variation of gene across cell lines
Measurement: copy number variation by microarray

High copy number (1441):
PCBP1-AS1, C2orf42, FBXO41, XK, EMX1, HAMP, SMYD5, CYBB, LSR, SUN5, CD22, SPR, CCNE1, CCT7, USF2, NOTO, LOC100128682, FFAR2, LINC01816, PRRG1, MAG, PRADC1, RAB11FIP5, MIR5196, PCBP1,
FFAR1, C16orf54, KIF22, SLC7A5P1, ZG16, SPN, QPRT, GMEB2, CEBPB, TREX1, CCDC51, PLXNB1, TMA7, ATRIP, FBXW12, CEBPA, CEBPA-DT, LINC01132, CEBPG, KCTD15, PEPD, CHST8, TSPYL6, RPL23AP32, CAMP,
MIR4443, CDC25A, ZNF589, MAP4, IRF2BP2, LINC00184, TSC1, TXN, C9orf152, TXNDC8, VSX1, CST7, ACSS1, LOC284798, APMAP, BPIFA3, BPIFB1, BPIFA1, BPIFA4P, CDK5RAP1, IRF2, GTF3C5, GFI1B, NAIF1, SLC25A25,
TUB, EIF3F, NLRP10, RIC3, OR10A6, OR10A3, LMO1, UBQLN3, UBQLNL, OR52H1, OR52B6, CACNB1, RPL19, SFXN5, CDIPTOSP, KCTD13, CDIPT, PAGR1, SEZ6L2, MVP, ASPHD1, MAZ, PRRT2, ARFRP1, TNFRSF6B,
RTEL1-TNFRSF6B, RTEL1, STMN3, RTN4, SPACA9, SPINK8, NME6, EML6, CIMIP6, SHISA5, OR5P3, OR5E1P, LOC283299, OR51B6, OR51B2, OR51M1, OR52A1, OR52A5, OR51B4, OR51Q1, OR51I1, HBBP1, HBD, HBE1, OR51V1,
HBB, MID1IP1, OR56B1, OR52N4, TRIM5, TRIM34, TRIM22, SURF6, SVEP1, MIR4747, UHRF1, OR52D1, KDM4B, OR52E2, MMP26, OR51L1, OR52J3, OR52N1, OR56A1, ARRDC5, PLIN3, MIR7-3, MIR7-3HG, TICAM1, FEM1A,
SMPD1, RRP8, APBB1, TIMM10B, DNHD1, OR6A2, OR2AG1, OR10A2, OR10A4, ILK, ARFIP2, OR2D2, TAF10, MRPL17, OR2AG2, RBMXL2, ZNF214, HPX, DCHS1, TPP1, GVINP1, OR10A5, NLRP14, OSR2, STK3,
RALGDS, ABO, OBP2B, GBGT1, RREB1, SYT9, OLFML1, MIR4708, FUT8-AS1, FUT8, TNNT3, OVCH2, CYB5R2, LANCL3, AK8, SNORA3A, RPL27A, SNORA3B, TRIM66, TMEM9B, NRIP3, AKIP1, C11orf16, ASCL3, KAT2B,
OR52N5, BET1L, CIMAP1A, HBG2, OR51I2, RIC8A, SIGIRR, PKP3, ANO9, NLRP6, PGGHG, ZNF829, LOC644189, IFITM5, ZFP82, LOC728752, ZNF566, ZNF529, ZNF382, ZNF567, IFITM2, ZNF260, SIRT3, IFITM3, IFITM1,
ZNF461, ZFP36L1, CNGA4, C11orf42, FHIP1B, OR52B2, OR52W1, OR52I2, OR52I1, TRIM68, OR51G2, OR51G1, OR51F2, OR52R1, CAVIN3, OR51S1, OR51F1, KCNQ1DN, KCNQ1OT1, OR52K1, OR52K2, OR51T1, TRPM5, CD81, TSSC4,
MRPL23, H19, MIR675, MRPL23-AS1, OR52M1, ZNF215, CTSD, IFITM10, OR51A7, SYT8, TNNI2, KCNQ1, ENPP6, BCAR4, OR56A4, OR52L1, UBA2, ZNF302, SCGB1B2P, WTIP, LINC01588, LINC01599, VCPKMT, ARF6, KLHDC2,
NEMF, POLK, HBG1, HMGCR, TSPAN32, ASCL2, C11orf21, OR2D3, TRIM3, ZNF599, ZNF181, L2HGDH, SOS2, OR56B4, PPFIBP2, FEM1B, ITGA11, DENND2B, TKT, PDCD2L, GPI, GARRE1, ADM, ZC3H7A, KRTAP5-AS1,
KRTAP5-4, KRTAP5-1, KRTAP5-2, DUSP8, LOC606724, SLX1A-SULT1A3, SLX1A, SLX1B, LOC388242, BOLA2, LOC613038, SULT1A4, SULT1A3, BOLA2B, SLX1B-SULT1A4, SMG1P2, SNORA23, IPO7, MIR4706, LOC100506321, TMEM147, LOC100506469, GAPDHS, SBSN, KRTDAP,
DMKN, SLC7A10, LRP3, SCUBE2, KRT8P41, MIR5691, STK33, DCP1A, FAM99A, RNH1, SCT, DRD4, CDHR5, IRF7, B4GALNT4, CDKN1C, MIR210, MIR210HG, HRAS, RASSF7, LRRC56, LMNTD2, KRTAP5-3, PHLDA2, NAP1L4,
CARS1, SNORA54, SLC67A1-AS, SLC67A1, ZNF568, PTDSS2, PSMD13, ZNF345, ZNF790-AS1, ZNF790, OR51B5, DENND5A, ZNF143, LOC644656, OR52E6, OR52N2, LYVE1, MTRNR2L8, MIR4485, RNF141, AMPD3, MIR4298, LSP1, FAM99B, OR56A3,
OR56A5, CTR9, SNORD97, EIF4G2, ZBED5, ZBED5-AS1, SKOR1, CALML4, CLN6, DEAF1, SCGB2B3P, SCGB2B2, CERT1, ZNF850, SPTBN1, POLR2I, TBCB, COX7A1, CAPNS1, ZNF565, ZNF146, VPS13B, YWHAZ, KRTAP5-6, OR51E2,
OR51D1, OR51E1, C19orf12, ATP4A, WEE1, BRSK2, TOLLIP-DT, MUC2, MUC5B, TOLLIP, MUC6, DKK3, USP47, FNTB, MAX, CHURC1-FNTB, ART5, PIAS1, CHRNA10, ART1, IPCEF1, LOC100134317, LINC00665, CNKSR3, SCAF8,
HOXA13, HOXA11, HOXA11-AS, HOTTIP, HOXA10, HOXA7, HOXA6, HOXA5, HOXA4, HOXA3, HOXA9, HOXA10-HOXA9, HOXA-AS3, MIR196B, HOXA10-AS, WDR88, EXOC6B, MICAL2, OR5P2, GPATCH1, CEND1, PIDD1, SLC25A22, CD151, RPLP2,
POLR2L, CRACR2B, SNORA52, PNPLA2, TSPAN4, TMEM80, EPS8L2, LOC171391, CHID1, GATD1, AP2A2, RHPN2, TALDO1, DERL1, TBC1D31, RHOG, PGAP2, MIR4687, NUP98, LOC143666, PHRF1, ZFP14, ATXN2L, TMEM41B, CSNK2A3,
TRIM21, IRAG1-AS1, C11orf40, IRAG1, MAP2K5, ALDH7A1, CELP, LOC440028, FAIM, CEP70, XPO6, SBK1, SBF2-AS1, KRTAP5-5, SNTA1, C20orf144, NECAB3, E2F1, ACTL10, URI1, CBFA2T2, PAXBP1, EVX1, HIBADH, RFLNA,
CEACAM5, IL27, CLN3, APOBR, NUPR1, SGF29, SULT1A2, SULT1A1, CEL, SWAP70, CYP2W1, COX19, CBLC, BCAM, RRM1, STIM1, LOC100506082, OR52B4, UACA, WDR62, IDH2, PLEKHF1, LSM14A, NGRN, EIF2S1,
PLEK2, MIR4753, ATP6V1D, TMEM229B, PIK3CB, FPGT, ERICH3, GDPGP1, CIB1, SEMA4B, TTLL13, TRPC2, CEACAM19, CEACAM16, TOMM40, NECTIN2, UQCRFS1, STAC2, OR52E8, ERBB2, OR52E4, MIR4299, PTGR2, ADAM10, MIR4686,
TH, IGF2, INS-IGF2, MIR483, INS, IGF2-AS, LOC100505835, LINC00906, BCL3, CEACAM6, TSPAN7, GABARAPL3, ZNF710, PIN1P1, PIGH, PALS1, PLEKHH1, ARID4B, ARG2, ZFYVE26, PXMP4, NEGR1-IT1, ZNF664-RFLNA, DDTL, FBXL20,
MED1, GALNT18, DDT, HSPA13, ABCC13, RPE65, DEPDC1, SPEF1, CDC25B, CENPB, ACYP2, AP5S1, CCNJ, ADAM33, GFRA4, ATRN, SMOX, SIGLEC1, VIPR2, MIR103B2, MIR103A2, DNAAF9, CCKBR, LIPC, MIDEAS,
POTEM, ZNF774, MAVS, ANKRD13C-DT, LRRC40, LRRC7, SPANXB1, SBF2, PANK2, ANKRD13C, MPEG1, DTX4, FAM111B, FAM111A, GGT5, POM121L9P, RNF24, MIR1262, DIRAS3, ZNF490, ENTPD1-AS1, WLS, ADISSP, HSPA12B, UPB1,
ADORA2A, VAV2, ADORA2A-AS1, GSTT2B, CTH, SRSF11, IQGAP1, SUSD2, LRRC4C, MARCHF10, ZRANB2-DT, CABIN1, CLTRN, BMX, ACE2, CA5B, INE2, AP1S2, ZRSR2, LAMA3, GLYATL1, TIMM29, YIPF2, CARM1, GADD45A,
GNG12, SEPTIN14P20, GNG12-AS1, RAD51B, SLC9A9, MRC2, PMS2CL, TYW3, ZBTB38, LOC728175, RNF216-IT1, CYP2B7P, TNRC18, CARNS1, PPP1CA, TBC1D10C, DOC2GP, RNF216, LOC284395, VDAC3, IKZF3, GRB7, MIEN1, MIR4728, USP35,
DKK4, GPR152, RPS6KB2, PTPRCAP, CORO1B, POLB, TRIM54, MPV17, SLC30A3, UCN, DNAJC5G, GLYATL2, CDK12, SPECC1L, CNTF, GLYAT, ZFP91, ZFP91-CNTF, POLD4, CDK2AP2, CABP2, AIP, PITPNM1, NDUFV1, GSTP1,
SLC20A2, TLK2, OTULIN, ANKH, LOC100130744, ACTB, FSCN1, MIR589, FBXL18, METTL2A, DAP, RAD9A, CLCF1, LOC100130987, AAMDC, RSF1, TSPEAR, TM2D1, TNNI3K, FPGT-TNNI3K, CA5BP1, CAD, KCTD21, KCTD14, ALG8,
NDUFC2-KCTD14, NDUFC2, THRSP, INTS4, SPC24, SMARCA4, TMEM134, CABP4, LPXN, GJC1, HIGD1B, TSHZ3, NEUROD2, FZD2, MYO18B, BBS9, PCMTD2, LRFN3, HCST, TYROBP, POP4, FAM241A, NFKBID, NPHS1, APLP1,
KIRREL2, SOX18, C20orf204, RGS19, LKAAEAR1, NPBWR2, PRPF6, ZNF512B, SAMD10, UCKL1-AS1, CRYZ, SPAG8, FAM221B, HINT2, TMEM8B, HRCT1, SPAAR, OR13J1, TCEA2, LDLR, GFAP, DNAAF19, C1QL1, KIF18B, EFTUD2,
DBF4B, ADAM11, C22orf42, PPP1R1B, MYT1, LOC100131257, WFDC8, ARHGAP33, WFDC6, SPINT3, EPPIN, EPPIN-WFDC6, TOP2A, PEF1, COL16A1, CLIP3, ALKBH6, SYNE4, SDHAF1, COLEC10, ZPBP2, MSMP, VSTM2B, NPR2, WFDC3,
ZSWIM1, SPATA25, NEURL2, DNTTIP1, CREB3, TLN1, TPM2, CA9, GBA2, RGP1, UBE2C, WFDC9, WFDC10A, WFDC11, LDC1P, ZSWIM3, TNNC2, TMEM59L, KLHL26, PLTP, CTSA, PCIF1, ACOT8, REX1BD, SNX21,
CRLF1, WFDC10B, WFDC13, CARD18, ZGPAT, PRODH2, MIR647, MIR1914, UCKL1, TPD52L2, ABHD16B, MIR941-3, MIR941-2, MIR941-1, MIR941-4, DNAJC5, TNS4, GRIA4, PROSER3, LIN37, HSPB6, U2AF1L4, PSENEN, CASP4, IGFLR1,
WFDC2, CCDC43, CASP1, CARD16, RUSC2, CIMIP2B, MEIOC, COMP, CRTC1, LRRC25, SSBP4, ISYNA1, CDYL2, LINC01226, TINAGL1, HCRTR1, THAP8, TESK1, MIR4667, CD72, GDF15, MIR4254, TSPAN16, CARD17P, NT5C1B,
RDH14, NT5C1B-RDH14, LARGE1, FKBP8, UBA52, DNMT3A, MSGN1, IGFBP4, SLC35H1, CDH22, KCNS3, SYS1-DBNDD2, KRT24, MMP9, DBNDD2, SYS1, TP53TG5, KRT222, ANGPTL8, CD40, ZNF334, ZNF663P, OCSTAMP, ELMO2, MKRN7P,
KANK2, CASP12, KMT2B, PIGT, CASP5, MIR3616, KCNF1, LIME1, SLC2A4RG, CCR7, SPINT4, MIR4261, PDIA6, TAF1B, ATP6V1C2, SLC13A3, TP53RK, SLC2A10, NOL10, SIT1, MAPRE1, ADGRB2, CIMIP5, SLC66A3, FLJ33534,
CCDC107, RMRP, ARHGEF39, UPK1A, UPK1A-AS1, ETV2, ZBTB32, COX6B1, MOB2, LOC645949, ODC1, SNORA80B, HAUS5, RBM42, MIR1301, OSR1, MIR4757, KXD1, PPP5D1P, PNMA8B, CALM3, MATN4, RBPJL, SDC4, DOCK6,
NEGR1, GEN1, RAD51AP2, SMC6, VSNL1, MIR4429, PTGIR, DACT3, GNG8, DACT3-AS1, ZNF335, BPIFA2, TCAP, PNMT, STARD3, ELL, BPIFB2, BPIFB6, RBM34, ZBTB46, PRKD2, MIR320E, BPIFB3, BPIFB4, CYS1,
KLF11, POMC, STK4-DT, TOMM34, YWHAB, PABPC1L, CCDC8, PNMA8A, DTNB, RIMS4, KCNK15, CCN5, TUBD1, PIR, PIR-FIGF, SLC12A5, UPF1, CERS1, GDF1, RRM2, CPSF3, ITGB1BP1, IAH1, DDI1, SLPI,
LINC00954, TTC32, WFDC5, KCNS1, STK4, GRHL1, SPOCD1, SMARCE1, ASXL2, LOC100506274, GRASLND, CMPK2, RSAD2, RNF144A, HPCAL1, APOB, WFDC12, NCOA5, PI3, SEMG2, STAM2, SEMG1, LINC01354, LOC643733, CEP57,
MTMR2, FAM76B, HOMER3, DDX49, COPE, PGAP3, ADAM17, YWHAQ, TLDC2, LRRIQ3, MIR1260B, JRKL, CCDC82, SAMHD1, CENPO, PTRHD1, LAPTM4A, PTP4A2, OPRL1, E2F6, MIR769, PGLYRP1, CCDC61, NOVA2, NANOS2,
PRPF40A, GDF7, LDAH, MIR4262, NTSR2, KLHL29, GREB1, HIF3A, PPP5C, MIR4693, JRKL-AS1, RHOB, IGFL4, IGFL3, IGFL2, LOC400940, DKFZP434J0226, ADCY3, IGFL1, DNAJC27, EFR3B, TRIM29, LINC00299, ID2, LINC00487,
MYPOP, IRF2BP1, FOXA3, IZUMO1R, ATAD2B, HEPHL1, LRATD1, MIR3125, TP53I3, FKBP1B, SF3B6, WDCP, MFSD2B, UBXN2A, ENDOD1, MAFB, LOC100131496, SILC1, MIR4743, ANKRD9, MIR4309, MROH8, TECPR2, ARL6IP6, PDGFD,
DNAJC27-AS1, LPIN1, LOC649133, NCOA1, TLCD5, POU2F3, LINC00570, FAM228A, ROCK2, NRARP, GPR83, MANEA, ANKRD49, MRE11, LOC100506474, TRIB2, PFN4, FAM228B, HS1BP3, TNFRSF11A, LRATD2, SRSF8, LOC339568, LINC00494, RBL1,
SMCO4, SOX11, DSN1, LRRC26, MIR3621, LINC01249, MAML2, MTNR1B, ITSN2, SACK1D, PPP1R16B, DYM, RAB5IF, SLA2, TGIF2-RAB5IF, TGIF2, MYL9, KIDINS220, ANAPC2, RNF208, TMEM203, NDOR1, CIMIP2A, RNF224, SLC34A3,
CYSRT1, TUBB4B, TPRN, SSNA1, PIWIL4, C11orf97, FUT4, NDRG3, AMOTL1, MIR548AL, SLC32A1, ACTR5, CSE1L, MED17, SRC, SNORA8, SNORA1, SNORA32, SNORA18, MIR1304, SNORA40, TAF1D, CEP295, BKGD, SCARNA9,
SNORA25, SNORD6, SNORD5, TMEM135, ASAP2, VSTM5, MIR4744, KDM4D, CWC15, KDM4E, MTCL2, LOC391322, GSTT1, LOC100287792, EED, DEUP1, SESN3, FMNL2, EHMT1, LOC100144595, CYRIA, OAF, SNORD12C, SNORD12B, ZFAS1,
SNORD12, DDX27, ZNFX1, STAU1, DHX35, CCDC90B, TYR, ZMYND8, NOX4, SDC1, SMAD7, GSTTP2, NR4A2, RPN2, EYA2, MANBAL, GHRH, STPG3-AS1, STPG3, PRSS23, NELFB, ARHGAP40, LINC00489, FZD4, ADIG,
LOC100506368, OR7E2P, TOR4A, VSTM2L, CCDC89, CREBZF, TMEM126A, TMEM126B, FAT3, LINC01304, CTIF, CCDC83, RAB38, MIR4490, NTSR1, NCOA3, HIKESHI, SNN, GRM5-AS1, ZMYND19, MIR4300, ARRDC1-AS1, ARRDC1, ENTPD8, NSMF,
GRIN1, NOXA1, PREX1, GDPD2, DLG3, TEX11, KCNJ3, NNAT, BLCAP, LINC00029, LINC01056, TRIM64B, EMILIN3, LPIN3, PLCG1, PRCP, PCF11, ANKRD42, SNORA70E, RAB30-DT, DDIAS, SLC36A4, GPD2, MATN3, POM121L8P,
PUM2, ZBTB34, FOLH1B, TRIM77, PICALM, ARHGEF12, RPRM, MAGEF1, EPHB3, TTI1, VPS8, MBOAT2, LINC00659, IER2, STX10, NACC1, LYL1, TRMT1, LINC01115, UBTFL1, TRIM6, TRIM6-TRIM34, OGFR, MRGBP, COL9A3,
DPH3P1, TCFL5, DIDO1, BHLHE23, CTNNBL1, GID8, SLC17A9, PANX1, HAR1B, ALKAL2, ACP1, HAR1A, TMEM18, TXNDC11, CTSC, HELZ2, KIF4A, LMX1B, SNORA14B, KIAA1755, RPRD1B, BPI, CCZ1B, PXDN, FAM181B,
KCNB1, DPH7, MIR124-3, RAB30, MRPL41, ZBTB43, ROMO1, SPAG4, CCDC81, SYTL2, SH3YL1, TOP1, ARFGEF2, PPDPF, ENC1, CPNE1, TGM2, LOC63930, RBM12, SLC4A10, LBP, NAALAD2, CHORDC1, UBE2V1, MIR4326,
ARFGAP1, AAR2, SULF2, FLJ16779, YTHDF1, MARCHF7, CD302, PTGIS, PEDS1-UBE2V1, PEDS1, WDSUB1, UNC93B1, FAM110C, FNDC11, PTK6, SRMS, TBR1, PSMD14, TOMM20, MTG2, PSMA7, SS18L1, LSM14B, GNAQ, TPO,
EEF1A2, ALLC, CHRNA4, PPP6R2, SLCO4A1-AS1, SLCO4A1, NKAIN4, BIRC7, MIR3196, ACVR1C, MIR1257, MYT1L-AS1, SPATA2, DENND6B, BTF3, FOXD1, CACNA1A, NFS1, COL20A1, MIR133A2, MIR1-1HG, MIR1-1, CRMA, ERMN, GFM2,
NSA2, TRERNA1, ANGPTL2, RNF114, MIR4785, GCG, DPP4, FER1L4, B3GALT1, CHD6, ALDH3B1, MIR4691, NDUFS8, TCIRG1, RNASEH1-DT, RPS7, COLEC11, TANK, HDAC10, MAPK11, MAPK12, PLXNB2, NORAD, SNORA71C, SNORA71B,
SNORA71A, SNORA71E, SNORA60, SNHG17, SNHG11, SNORA71D, PNPLA7, EPB41L1, MYO1D, SCAND1, MYT1L, ACVR1, CYTIP, TTC39C, HRH3, RALGAPB

Low copy number (1078):
LINC01192, MATN2, SMYD3, SASS6, SECISBP2, FOXJ3, ZNF346, DUSP16, PPFIA2, CREBL2, MIR4767, UIMC1, SLC71A1, SI, KIF26B, DDX60, RAB3GAP1, LIAT1, OR1F2P, ZNF200, OR1F1, NLRC3, OR2C1, MTRNR2L4, ZNF174,
ZSCAN32, IFT38, NAA60, ZNF597, TIGD7, ZNF263, ZNF75A, LINC00921, C16orf90, TMEM161B, RPA1, DDX3Y, SLC38A4, C6orf132, ATP5ME, MYL5, SLC49A3, NAALADL2, MMRN1, SNCA-AS1, RFLNB, VDR, PSMB7, SLC38A2, FAHD2B,
KCND2, ABCA11P, OR2T5, MEFV, SLX4, RTN4RL1, PDE6B, LOC100506585, ZNF721, ZNF141, SEMA4D, SNCA, CATSPERE, LOC643486, ARHGAP44, SCAF11, SMYD4, ZNF876P, ZNF732, HCP5, HCG26, MICA, ADCY9, OXR1, SFTPA1,
DOC2B, GPR65, KRT33B, LINC00938, KLHL32, CHIAP2, PIGG, ARID2, CENPU, DNASE1, SLC25A24, RPS6, PLIN2, TSNARE1, LINC01093, SLED1, MIR3945, LOC731424, TRAP1, CBLN2, USP43, LOC100505817, PLEKHA8P1, RACGAP1P1, DBX2,
SLCO3A1, GRK5, QTMAN, DENND4C, TRIM43, MAST4, ANO6, RUMY4, PPIAL4G, ANKRD20A12P, SLC38A1, VPS53, ACER2, NEIL3, GRPR, MIR4754, ZNF497, A1BG-AS1, A1BG, ZNF837, ZSCAN22, CREBBP, TRIM43B, FAHD2A, LOC100131655,
ZNF595, ZNF236, FBXO15, TIMM21, C18orf63, CYB5A, ENOX1, MTMR7, PUDP, BCOR, OCRL, TDRD12, NUDT19, SLC7A9, RGS9BP, RPS5, LOC646862, ZNF584, GPAT2, FAHD2CP, ADRA2B, SNRNP200, ASTL, CIAO1, ARID5A,
ITPRIPL1, TMEM127, STARD7-AS1, STARD7, NEURL3, DUSP2, LINC00908, PDCD5, CNDP1, ZNF407-AS1, CNDP2, TSHZ1, PTGR3, LRRTM4, MIR3127, CNNM4, ANKRD39, ANKRD23, CNNM3, LMAN2L, FER1L5, KANSL3, ZNF718, NCOR2, ZNF324B,
ZNF446, SLC27A5, LOC400684, ZNF507, DPY19L3, SLC66A2, TXNL4A, HSBP1L1, SMIM21, GALR1, LOC100505776, ACSL1, NCAPH, CNPY2, IL23A, PAN2, APOF, STAT2, MIP, SPRYD4, GLS2, ZNF8, ZNF274, DIPK1C, SEMA4C,
FAM178B, SGSM3, ZNF324, SALL3, ESYT1, ZC3H10, RPL41, PA2G4, CNGA3, VWA3B, COX5B, RTTN, HELT, VPS13D, ANKRD27, LOC100506388, NACA, PRIM1, PTGES3, ATP5F1B, BAZ2A, SNORD59B, SNORD59A, RBMS2, COQ10A,
CS, NABP2, MYL6, MYL6B, SLC39A5, RNF41, TIMELESS, RAB5B, PMEL, CDK2, SUOX, DGKA, PYM1, MMP19, DNAJC14, TMEM198B, ORMDL2, SARNP, GDF11, CD63, RDH5, ITGA7, BLOC1S1, BLOC1S1-RDH5, TMT1B,
ZNF544, LOC653486, OR6C75, OR6C65, OR6C76, OR6C2, OR2AP1, OR6C70, OR6C68, OR6C4, ZNF516, AGAP1, LOC400655, ERBB3, IKZF4, RPS26, TAC3, C2orf15, LIPT1, LYG1, TXNDC9, FREM2, RBFA, PARD6G-AS1, HSD17B6,
ANKRD52, SMARCC2, OR6C3, LOC339298, OR9K2, AVIL, EEF1AKMT3, TSFM, METTL1, FHIT, ZBTB45, DLGAP1-AS5, PCED1B-AS1, PCED1B, MIR4698, ZNF329, ZNF135, UNC50, COA5, ZSCAN18, FCGR2B, LRP1, NXPH4, STAC3, SHMT2,
R3HDM2, COXFA4L2, MIR1228, STAT6, MYO1A, NAB2, NEMP1, ZBTB39, ACKR5, ZAP70, ACTR1B, CYP2A6, MGAT4A, DOCK4, TSGA10, LYG2, CHST10, PDCL3, REV1, MITD1, EIF5B, MRPL30, ADNP2, CALCOCO1, MIR196A2,
HOXC13-AS, HOTAIR, HOXC11, HOXC10, HOXC13, HOXC12, OR6C74, OR6C6, AGAP2, TSPAN31, MARCHF9, AGAP2-AS1, CDK4, OR10A7, B4GALNT1, ARHGEF25, SLC26A10P, DTX3, MIR26A2, INHBE, ARHGAP9, LRIG3, NUTM2G, CD226, KCNH3,
MCRS1, FAM186B, TUBA1C, RHEBL1, TUBA1A, PRPH, SPATS2, LOC100335030, DNAJC22, TROAP, C1QL4, RPAP3, NPFF, MAP3K12, TARBP2, AMHR2, PRR13, SP7, SLC61A1, ITGB7, CSAD, ZNF740, RARG, IGFBP6, PCBP2,
SDR9C7, RDH16, CSRNP2, C2orf92, TMPRSS12, NMS, LONRF2, RNF149, MIR5696, TBC1D8, RPL31, SNORD89, CNOT11, INHBC, PARD6G, LOC100240734, LINC02381, MIR3198-2, NFE2, COPZ1, MIR148B, HNRNPA1, CBX5, ITGA5, ZNF385A,
GPR84, GTSF1, ATF7, LOC100652999, HOXC9, HOXC8, HOXC6, ATP5MC2, LOC100506844, ATP23, ME3, PIP4K2C, DDIT3, DCTN2, MBD6, MARS1, RND1, PRKAG1, KMT2D, WNT10B, DDX23, CACNB3, DDN, MIR4701, ADCY6,
SPMIP11, CCNT1, SNORA2B, ZNF407, SMARCD1, ASIC1, LOC283332, AQP2, AQP6, AQP5, GPD1, RACGAP1, BCDIN3D-AS1, BCDIN3D, CTDSP2, FMNL3, PRPF40B, DHH, LMBR1L, TUBA1B, TAMALIN, ATG101, ACVR1B, TMBIM6, KRT3,
KRT1, KRT2, KRT6B, KRT76, KRT6C, KRT6A, KRT5, KRT74, KRT73, KRT72, LINC00662, MIR1293, LIMA1, CERS5, COX14, ENDOU, AAAS, MYG1, SP1, PFDN5, ESPL1, CLEC18B, LMTK2, NFATC1, LETMD1,
HIGD1C, TMT1A, TMEM131, KRT7, LINC00592, KRT81, CRACDL, FAM186A, TP63, ATP9B, IL1R2, LOC100240735, SMUG1, MUCL1, GLYCAM1, DCD, LACRT, NCKAP1L, PPP1R1A, PDE1B, MIR615, HOXC5, HOXC4, OR6C1, OR10P1,
NEUROD4, OS9, FKBP11, WNT1, ARF3, CYP27B1, GLI1, SLC16A7, SNORA2C, KANSL2, SNORA2A, MIR1291, IL18RAP, MIR4772, IL33R, IL18R1, LALBA, OR8S1, ANP32D, LYLDT1, TESPA1, KRT18, FIGNL2, ANKRD33, NR4A1,
SFMBT1, DOCK1, SLC8A1, INPP4A, KRT71, NCKAP5L, KRT79, KRT78, KRT77, KRT80, KRT82, SOAT2, ZNF641, H1-7, RFX8, SLC4A8, DAZAP2, BIN2, POU6F1, TFCP2, SLC11A2, WDR75, LINC01106, FLJ12825, LOC283335,
LINC02874, TMEM182, SLC67A2, SLC9A2, FAM86B2, KIF5A, DRC2, TRIM28, FAIM2, FHOD3, MIR4266, MIR4265, CNOT7, ZDHHC2, FGF20, TTTY22, ACOT11, KRT4, ASB8, PFKM, CCDC184, OR10AD1, SENP1, COL2A1, TMEM106C,
SLC48A1, ADGRL3, LRRK2, SOCS6, KRT86, CELA1, SCN8A, MIR383, SMAGP, IMMP2L, MAP4K4, RGPD3, CHMP2A, UBE2M, FAM86B1, ACVRL1, SEPTIN10, VPS37A, RGPD4, USP17L3, C8orf48, HDAC7, RAPGEF3, PAPPA2, GALNT6,
MON2, LINC01465, MIRLET7I, EIF4B, LARP4, SLC5A7, ST6GAL2, PLGLA, RGPD4-DT, USP17L8, MIR3926-2, MIR3926-1, OR4F21, ECRG4, LONRF1, ACTN2, NPAS2, ATF1, IL1A, IL1B, CKAP2L, IL37, SLC24A2, SLC20A1, FLJ42351,
CHCHD5, POLR1B, TTL, CYP2A7, DIP2B, FCGR3A, TMEM37, CFAP221, TMEM177, RMST, PTPN4, SLC9A4, TFCP2L1, TSN, FOXD4L1, IL36RN, IL36A, IL36B, PAX8, PAX8-AS1, MZF1, KRT8, ZNF655, ZKSCAN5, ZNF394,
ZBED8L, TMEM225B, ZSCAN25, IL36G, AFF3, LOC285000, FHL2, MRPS9, LOC100499194, MIR4782, GPR45, TGFBRAP1, LINC01114, POU3F3, PANTR1, LINC01102, SULT1C2, CCDC138, HSPA7, FCGR2C, ACTR3, ZC3H15, USP15, TMEM185B, LINC01101,
DBI, MIR4267, UXS1, DPP10-AS1, DDX18, CCDC93, NIFK, IL38, PSD4, LOC100131691, TMEM130, MIR3609, CTDP1, MYH16, NPTX2, ARPC1B, PDAP1, PTCD1, BUD31, KPNA7, ATP5MF, ZNF789, CYP3A5, CYP3A7, SMURF1,
CYP3A7-CYP3A51P, KRT83, OR4C11, KRT84, ZC3H8, ZC3H6, RGPD8, TSLIG2, SLC35F5, LINC01191, SULT1C3, SULT1C4, GCC2, RANBP2, ZNF726, RABL2A, FCGR3B, LOC641367, ZNF100, INHBB, C2orf76, INSIG2, EN1, RNU4ATAC, C1QL2,
LRP5L, MIR548I3, CENPBD2P, MSR1, GNAT3, SRGAP2B, BRI3, CPSF4, ATP5MF-PTCD1, BHLHA15, DYRK2, LOC389033, PTPN18, PROC, MIR4783, IWS1, LIMS2, GPR17, MYO7B, SAP130, POLR2D, AMMECR1L, SFT2D3, DEFB134, LRRC10,
CCT2, MIR3913-2, MIR3913-1, FGL1, PARD3B, PPM1H, MERTK, TMEM87B, RNY4, SULT1C5P, HAVCR1P1, SCTR, BUB1, MTLN, RALB, MALL, RUMY2, CAND1, ZNG1B, LYZ, MIR1279, YEATS4, SH3RF3, XPOT, TBK1,
MIR548Z, MIR548C, GNAI1, ZNF681, EPB41L5, IMP4, VMA22, BAIAP2L1, ARPC1A, TECPR1, SEMA3C, GJC3, TRIM4, OR2AE1, RAB6C, POTEE, GPR148, TWF1, CYP27C1, UGGT1, HS6ST1, WDR33, NAT2, HSP90AB4P, ZNF43,
RXYLT1, ZNF254, LOC100507334, H2BP1, FCGR1BP, LLPH, CPSF6, KICS2, RPSAP52, HELB, YAF2, GNS, ANAPC1, CCDC74A, TRRAP, PTPRB, LOC440910, RAB6D, LINC01120, RPSA2, ZNF3, ZKSCAN1, ZSCAN21, AZGP1P1, AZGP1,
MIR5692C2, CYP3A43, CYP3A4, RAB6C-AS1, FAM168B, PLEKHB2, AMER3, PUS7L, ERCC3, MAP3K2, LOC493754, IRAK4, CD36, MAPK10, KCNMB4, ZNF493, LINC00664, FBLN7, NAT1, LOC100507250, SLC35E3, BET1, GNG11, RAP1B, SNORA70G,
DEFA5, LINC03124, CLASP1, MIR3679, ARSB, LOC401010, TNS2, CREG2, IPO8, BEST3, ZNF208, ARHGAP24, ZCRB1, FZD1, PCM1, CASD1, PEG10, SGCE, COL1A2, ZNF98, ZNF729, ZNF492, GOLGA2P9, ALG10B, SLTM,
DDX11L2, MARCO, CNOT2, FAR2P2, C12orf56, TMBIM4, TBC1D30, ABCD2, LINC00941, SMPD4, ACMSD, CCNT2, CCNT2-AS1, MAP3K19, GPC2, PVRIG, COPS6, ZNF676, TRAPPC14, CNPY4, GAL3ST4, STAG3, MBLAC1, MIR4658, LAMTOR4,
CASTOR3P, ARHGEF4, MIR4659A, MIR4659B, TRMT9B, KIF21A, TFPI2, MIR489, MIR653, KCTD7, LINC00208, HEPACAM2, MIR4652, NETO1, ZNF708, PDGFRL, ASAH1, TSPY8, TSPY1, TTTY20, CPM, NUP107, MDM2, LOC100506990, GNGT1,
MINDY2, ZNF724, LIMS1, GRM5, CYP51A1, DEFA3, MSRB3, FAM138B, REDIC1, MTERF1, LINC02389, SIGLEC5, PPP1R3B, MIR4660, CCDC74B, MED15P9, ERI1, IRAK3, LOC100287015, KBTBD11, RASSF3, CAPRIN2, ZNF675, GS1-24F4.2, MIR2116,
CCNB2, ZFC3H1, THAP2, TAF6, SPDYE3, IFNG, IL26, AGPAT5, ZNF728, LOC100507600, SAMD9L, VPS50, SLC35G5, SAMD9, ZNF738, GXYLT1, LOC100287010, NIFK-AS1, CDRT15P3, GYPC, ZNF91, ZNF99, SAXO6, IL22, MAGI2-AS2,
CLDN23, MIR124-1, MIR124-1HG, MIR597, GATAD1, MGC16142, PEX1, RBM48, LRRD1, KRIT1, FAM197Y2, FAM197Y5, FAM133B, DEFB135, PDK4, PON2, ASB4, LEMD3, WIF1, DDX11, TUBA3D, STEAP3, HMGA2, TDH, SKINT1L,
MIR4784, DEFA4, PTPRR, LDHAL6B, MOGAT3, RNF111, FAABTP, VGF, AP1S1, NAT16, SERPINE1, MIR4653, TBC1D15, MRS2P2, PLOD3, FIS1, ZNHIT1, CLDN15, PMS2P1, TAFA2, TSPAN8, LCT, MCM6, DARS1, CALCR,
MIR128-1, EPO, GNB2, GIGYF1, POP7, TDRP, NEIL2, EPHB4, PILRA, PILRB, SPACDR, MEPCE, PPP1R35, TSC22D4, NYAP1, ZCWPW1, TFR2, PCOLCE, MOSPD3, ACTL6B, DEFB1, LOC286083, DPY19L2, RAB3IP, AKAP9,
FAM86B3P, UFSP1, SRRT, TRIP6, SLC12A9, SEM1, MIR591, RPH3AL, PON1, PON3, CLDN12, DLX5, DLX6, DLX6-AS1, TAC1, FAM66E, SDHAF3, WASH2P, MZT2A, ANKIB1, PPHLN1, MIR1322, KRT75, CLN8, MIR596,
TMEM60, PHTF2, MAGI2-AS3
